TEAD4 (TEA domain transcription factor 4)
Homo sapiens, ChEA3 tissue library, skin

Content: genes co-expressed with the factor in samples of this tissue

Co-expressed genes (300):
FKBP4, FOXM1, TRIM28, MCM5, RECQL4, SSRP1, TOMM40, KIFC1, NCAPD2, LMNB2, SPINDOC, PLK1, CHTF18, CDCA5, PSMD3, MYBL2, POLD1, STIP1, TCOF1, PRRC2A, U2AF2, UBE2S, PRMT1, CFL1, PELP1,
EIF5A, PFAS, SNRPA, CAD, TONSL, PPM1G, SBK2, PARD6A, SPEM1, PES1, CCHCR1, RBMY2QP, KHSRP, HIRA, USP5, PKN3, NDOR1, NACC1, OR2W6P, TACC3, VARS1, PTBP1, KIF18B, RAVER1, TROAP,
ERCC2, ALYREF, MCM4, DHX37, RCC1, BOP1, MCM2, CCDC86, THOP1, EDC4, TEDC2, LIG1, CTD-2318O12.1, SF3A2, ZC3H18, TUBB, MPP2, GANAB, SF3A1, SNRPB, LLGL1, ESPL1, MCM3, DTX3, PKMYT1,
PRPF19, LMNB1, XPO6, HNRNPL, PFN1, SENP3, NUP188, CARM1, EHMT2, ORC1, MDC1, BCL2L12, SF3B3, ZBTB12, CBX3P4, DAZAP1, NEURL4, ATXN2L, CTC-756D1.1, CENPO, DCAF15, E2F4, RANGAP1, DDX54, CALM3,
SPAG5, SAMD1, FEN1, TELO2, INCENP, KLHDC3, PGAM1, HNRNPAB, TUFM, CCDC116, HASPIN, BAG6, RP11-551L14.7, EIF4G1, FANCG, INO80E, H2AX, C1QL1, SF3B4, HSP90AB1, SRRT, SMARCD1, SF3B2, BUB1B, ACD,
STRN4, ATAD3A, CDC20, NUP93, SGTA, CDC6, GTF2H4, TPX2, PAICS, SIGLEC22P, AMH, RFWD3, DYNC2I2, EFTUD2, GRWD1, HCFC1, SART1, HDGF, KLC2, LSM14B, SMARCB1, AURKB, PPP5C, CDK4, CAMK2N2,
TUBA1B, WDR18, WDR5, ARMC6, CDH24, DDX11, CTB-50L17.10, CEP131, VCP, UBE2M, GPS1, DHX34, QSOX2, CBX1, FLNA, CCAR2, GFER, MTHFD1, CCT5, NECTIN2, FBXL19, RTEL1, NONO, DNAJC11, E2F1,
RP13-685P2.7, WBP11, LRRC45, TCF3, CDT1, RBM10, GNG13, MTA1, NOC2L, CLPTM1L, MCIDAS, MAPK8IP1, NCAPH, TRAP1, DHRS13, KDM1A, CASKIN2, MCRIP2P1, PA2G4, ZMYM3, NUDC, XRCC6, PTMS, RALY, SEPHS1,
NOP2, FANCA, YWHAH, RUVBL2, RUVBL1, ZAR1L, WDR46, MAZ, CHERP, BAHD1, PLCB3, MRPS34, ADRM1, C1QBP, DGKZ, PRKCSH, HNRNPUL1, ELAC2, ZMYND19, USP10, SLC45A3, SYMPK, TMEM201, KPNB1, GLYR1,
BRSK1, PSME3, MAD2L2, CHAF1A, ZNF653, POLE, MSH2, CNOT3, ILF3, PAQR4, HDHD5, MYBBP1A, PPRC1, CARHSP1, NMT1, TIMELESS, RBM38, RAB15, ATN1, OVOL3, ENO1, SUV39H1, POLDIP2, CCT2, CPSF7,
DBN1, INPPL1, DPYSL3, SETD1A, DDX12P, TAF6, CCT7, NCLN, RBM42, PPIA, PROZ, GTSE1, TTLL12, VARS2, TRIP13, RNPS1, TBL3, CDK16, PSRC1, RAP1GAP2, MTA2, DAG1, SACK1D, WDR62, ASF1B,
MCM7, YBX1, TSSK5P, PPP2R5D, CENPH, CXXC1, NKX6-1, MED22, CTU2, ACTN4, MEN1, PRPS1, RAC3, TCF19, HSPD1, RACGAP1, PPP6R1, RHOT2, PTPA, GOT2, CIZ1, AP2M1, RPA1, CD2BP2, CDC45
